Gene set: response to endoplasmic reticulum stress
Species: Homo sapiens
Database: Harmonizome dataset GO Biological Process Annotations 2023
Description: Any process that results in a change in state or activity of a cell (in terms of movement, secretion, enzyme production, gene expression, etc.) as a result of a stress acting at the endoplasmic reticulum. ER stress usually results from the accumulation of unfolded or misfolded proteins in the ER lumen. (Gene Ontology, GO_0034976)
Link: http://amigo.geneontology.org/amigo/term/GO_0034976
Set type: biological process
Association: gene-biological process associations from curated gene annotations
Measurement: association by literature curation

Genes (115):
- AGR2 (anterior gradient 2, protein disulphide isomerase family member)
- AIFM1 (apoptosis inducing factor mitochondria associated 1)
- ALOX15 (arachidonate 15-lipoxygenase)
- ANKS4B (ankyrin repeat and sterile alpha motif domain containing 4B)
- ATF3 (activating transcription factor 3)
- ATF4 (activating transcription factor 4)
- ATF6 (activating transcription factor 6)
- ATF6B (activating transcription factor 6 beta)
- ATG10 (autophagy related 10)
- ATP2A1 (ATPase sarcoplasmic/endoplasmic reticulum Ca2+ transporting 1)
- ATP2A2 (ATPase sarcoplasmic/endoplasmic reticulum Ca2+ transporting 2)
- ATP2A3 (ATPase sarcoplasmic/endoplasmic reticulum Ca2+ transporting 3)
- BAG6 (BAG cochaperone 6)
- BAK1 (BCL2 antagonist/killer 1)
- BAX (BCL2 associated X, apoptosis regulator)
- BBC3 (BCL2 binding component 3)
- BCAP31 (B cell receptor associated protein 31)
- BCL2 (BCL2 apoptosis regulator)
- BCL2L11 (BCL2 like 11)
- BRSK2 (BR serine/threonine kinase 2)
- CASP4 (caspase 4)
- CCDC47 (coiled-coil domain containing 47)
- CDK5RAP3 (CDK5 regulatory subunit associated protein 3)
- CEBPB (CCAAT enhancer binding protein beta)
- CFTR (CF transmembrane conductance regulator)
- CHAC1 (ChaC glutathione specific gamma-glutamylcyclotransferase 1)
- CREB3L1 (cAMP responsive element binding protein 3 like 1)
- CREB3L2 (cAMP responsive element binding protein 3 like 2)
- CREB3L3 (cAMP responsive element binding protein 3 like 3)
- CXCL8 (C-X-C motif chemokine ligand 8)
- DAB2IP (DAB2 interacting protein)
- DDIT3 (DNA damage inducible transcript 3)
- DDRGK1 (DDRGK domain containing 1)
- DERL1 (derlin 1)
- DNAJB12 (DnaJ heat shock protein family (Hsp40) member B12)
- DNAJB9 (DnaJ heat shock protein family (Hsp40) member B9)
- DNAJC10 (DnaJ heat shock protein family (Hsp40) member C10)
- EIF2AK3 (eukaryotic translation initiation factor 2 alpha kinase 3)
- EIF2B5 (eukaryotic translation initiation factor 2B subunit epsilon)
- EIF2S1 (eukaryotic translation initiation factor 2 subunit alpha)
- ERLEC1 (endoplasmic reticulum lectin 1)
- ERN1 (endoplasmic reticulum to nucleus signaling 1)
- ERN2 (endoplasmic reticulum to nucleus signaling 2)
- ERO1A (endoplasmic reticulum oxidoreductase 1 alpha)
- ERP27 (endoplasmic reticulum protein 27)
- ERP44 (endoplasmic reticulum protein 44)
- FICD (FIC domain protein adenylyltransferase)
- FLOT1 (flotillin 1)
- GORASP2 (golgi reassembly stacking protein 2)
- GSK3B (glycogen synthase kinase 3 beta)
- HERPUD1 (homocysteine inducible ER protein with ubiquitin like domain 1)
- HSP90B1 (heat shock protein 90 beta family member 1)
- HSPA5 (heat shock protein family A (Hsp70) member 5)
- HYOU1 (hypoxia up-regulated 1)
- ITPR1 (inositol 1,4,5-trisphosphate receptor type 1)
- JUN (Jun proto-oncogene, AP-1 transcription factor subunit)
- LOC122513141
- MAP3K5 (mitogen-activated protein kinase kinase kinase 5)
- MARCHF6 (membrane associated ring-CH-type finger 6)
- MBTPS1 (membrane bound transcription factor peptidase, site 1)
- MBTPS2 (membrane bound transcription factor peptidase, site 2)
- NCK1 (NCK adaptor protein 1)
- NIBAN1 (niban apoptosis regulator 1)
- OS9 (OS9 endoplasmic reticulum lectin)
- P4HB (prolyl 4-hydroxylase subunit beta)
- PDIA2 (protein disulfide isomerase family A member 2)
- PDIA3 (protein disulfide isomerase family A member 3)
- PDIA4 (protein disulfide isomerase family A member 4)
- PDIA6 (protein disulfide isomerase family A member 6)
- PIK3R1 (phosphoinositide-3-kinase regulatory subunit 1)
- PIK3R2 (phosphoinositide-3-kinase regulatory subunit 2)
- PPP1R15A (protein phosphatase 1 regulatory subunit 15A)
- PPP1R15B (protein phosphatase 1 regulatory subunit 15B)
- PRKN (parkin RBR E3 ubiquitin protein ligase)
- QRICH1 (glutamine rich 1)
- RASGRF1 (Ras protein specific guanine nucleotide releasing factor 1)
- RASGRF2 (Ras protein specific guanine nucleotide releasing factor 2)
- RCAN3 (regulator of calcineurin 3)
- RHBDD1 (rhomboid domain containing 1)
- RNF139 (ring finger protein 139)
- RNF183 (ring finger protein 183)
- RNF185 (ring finger protein 185)
- RNF186 (ring finger protein 186)
- RNF5 (ring finger protein 5)
- SCAMP5 (secretory carrier membrane protein 5)
- SEC16A (SEC16 homolog A, endoplasmic reticulum export factor)
- SEL1L (SEL1L adaptor subunit of SYVN1 ubiquitin ligase)
- SEL1L2 (SEL1L2 adaptor subunit of SYVN1 ubiquitin ligase)
- SELENOK (selenoprotein K)
- SELENOS (selenoprotein S)
- SYVN1 (synoviolin 1)
- THBS1 (thrombospondin 1)
- THBS4 (thrombospondin 4)
- TMCO1 (transmembrane and coiled-coil domains 1)
- TMEM117 (transmembrane protein 117)
- TMEM238L (transmembrane protein 238 like)
- TMEM259 (transmembrane protein 259)
- TMEM33 (transmembrane protein 33)
- TMTC3 (transmembrane O-mannosyltransferase targeting cadherins 3)
- TMX1 (thioredoxin related transmembrane protein 1)
- TNFRSF10B (TNF receptor superfamily member 10b)
- TP53 (tumor protein p53)
- TRAF2 (TNF receptor associated factor 2)
- TRIB3 (tribbles pseudokinase 3)
- TTC23L (tetratricopeptide repeat domain 23 like)
- UBA5 (ubiquitin like modifier activating enzyme 5)
- UBQLN1 (ubiquilin 1)
- UBXN6 (UBX domain protein 6)
- UFC1 (ubiquitin-fold modifier conjugating enzyme 1)
- UFL1 (UFM1 specific ligase 1)
- UFM1 (ubiquitin fold modifier 1)
- USP19 (ubiquitin specific peptidase 19)
- VCP (valosin containing protein)
- WFS1 (wolframin ER transmembrane glycoprotein)
- XBP1 (X-box binding protein 1)
